# deoxyribonucleotide metabolic process

Organism: Schizosaccharomyces pombe
Source: Gene Ontology annotations
Aspect: biological process
Evidence codes: IBA biological aspect of ancestor; IMP mutant phenotype

The chemical reactions and pathways involving a deoxyribonucleotide, a compound consisting of deoxyribonucleoside (a base linked to a deoxyribose sugar) esterified with a phosphate group at either the 3' or 5'-hydroxyl group of the sugar.

Genes annotated directly (2):
- spd2 (ribonucleotide reductase (RNR) inhibitor family): involved in, IMP PMID:24652833; IBA
- spd1 (ribonucleotide reductase (RNR) inhibitor): involved in, IBA

Further genes annotated to more specific terms (2):
suc22 cdc22

Identifier: GO:0009262
Synonyms: deoxyribonucleotide metabolism
Parent terms: is a metabolic process
Child terms with annotated genes: deoxyribonucleotide biosynthetic process (2)
